Relations of Homo sapiens MIR20B in curated interaction databases, through Pathway Commons

MIR20B interacts with AIMP1 (BioGRID) [PMID 28431233]; AIMP2 (BioGRID) [PMID 28431233]; APOBEC3B (BioGRID) [PMID 28431233]; AQR (BioGRID) [PMID 28431233]; ATF1 (BioGRID) [PMID 28431233]; ATXN2L (BioGRID) [PMID 28431233]; C1QBP (BioGRID) [PMID 28431233]; CELF1 (BioGRID) [PMID 28431233]; CPSF1 (BioGRID) [PMID 28431233]; DARS1 (BioGRID) [PMID 28431233]; DDX1 (BioGRID) [PMID 28431233]; DDX21 (BioGRID) [PMID 28431233]; DDX3X (BioGRID) [PMID 28431233]; DHX36 (BioGRID) [PMID 28431233]; DHX37 (BioGRID) [PMID 28431233]; EIF2AK2 (BioGRID) [PMID 28431233]; EPRS1 (BioGRID) [PMID 28431233]; ERAL1 (BioGRID) [PMID 28431233]; ESRP1 (BioGRID) [PMID 28431233]; FAM98A (BioGRID) [PMID 28431233]; FUS (BioGRID) [PMID 28431233]; G3BP2 (BioGRID) [PMID 28431233]; HNRNPA0 (BioGRID) [PMID 28431233]; HNRNPA1 (BioGRID) [PMID 28431233]; HNRNPA2B1 (BioGRID) [PMID 28431233].
MIR20B interacts with HNRNPA3 (BioGRID) [PMID 28431233]; HNRNPF (BioGRID) [PMID 28431233]; HNRNPH1 (BioGRID) [PMID 28431233]; HNRNPH2 (BioGRID) [PMID 28431233]; HNRNPH3 (BioGRID) [PMID 28431233]; HNRNPK (BioGRID) [PMID 28431233]; HNRNPL (BioGRID) [PMID 28431233]; HNRNPM (BioGRID) [PMID 28431233]; HNRNPR (BioGRID) [PMID 28431233]; IARS1 (BioGRID) [PMID 28431233]; IGF2BP1 (BioGRID) [PMID 28431233]; IGF2BP2 (BioGRID) [PMID 28431233]; IGF2BP3 (BioGRID) [PMID 28431233]; KARS1 (BioGRID) [PMID 28431233]; KNOP1 (BioGRID) [PMID 28431233]; LARP7 (BioGRID) [PMID 28431233]; LARS1 (BioGRID) [PMID 28431233]; LIN28A (BioGRID) [PMID 28431233]; LRPPRC (BioGRID) [PMID 28431233]; MARS1 (BioGRID) [PMID 28431233]; MATR3 (BioGRID) [PMID 28431233]; MSI2 (BioGRID) [PMID 28431233]; MYEF2 (BioGRID) [PMID 28431233]; NOL6 (BioGRID) [PMID 28431233]; NONO (BioGRID) [PMID 28431233].
MIR20B interacts with NUFIP2 (BioGRID) [PMID 28431233]; PATL1 (BioGRID) [PMID 28431233]; PDCD11 (BioGRID) [PMID 28431233]; PGAM5 (BioGRID) [PMID 28431233]; PRMT1 (BioGRID) [PMID 28431233]; PTBP1 (BioGRID) [PMID 28431233]; PTBP3 (BioGRID) [PMID 28431233]; PUF60 (BioGRID) [PMID 28431233]; PUM1 (BioGRID) [PMID 28431233]; PURA (BioGRID) [PMID 28431233]; QARS1 (BioGRID) [PMID 28431233]; RARS1 (BioGRID) [PMID 28431233]; RBFOX2 (BioGRID) [PMID 28431233]; RBM14 (BioGRID) [PMID 28431233]; RBM14-RBM4 (BioGRID) [PMID 28431233]; RBM4 (BioGRID) [PMID 28431233]; RTCA (BioGRID) [PMID 28431233]; RTCB (BioGRID) [PMID 28431233]; SF3A1 (BioGRID) [PMID 28431233]; SF3B1 (BioGRID) [PMID 28431233]; SF3B2 (BioGRID) [PMID 28431233]; SF3B3 (BioGRID) [PMID 28431233]; SF3B4 (BioGRID) [PMID 28431233]; SFPQ (BioGRID) [PMID 28431233]; SPOUT1 (BioGRID) [PMID 28431233].
MIR20B interacts with SUGP2 (BioGRID) [PMID 28431233]; SYMPK (BioGRID) [PMID 28431233]; SYNCRIP (BioGRID) [PMID 28431233]; TAF15 (BioGRID) [PMID 28431233]; TRA2A (BioGRID) [PMID 28431233]; TRA2B (BioGRID) [PMID 28431233]; U2SURP (BioGRID) [PMID 28431233]; UPF1 (BioGRID) [PMID 28431233]; UTP20 (BioGRID) [PMID 28431233]; YBX1 (BioGRID) [PMID 28431233]; YBX3 (BioGRID) [PMID 28431233]; ZFR (BioGRID) [PMID 28431233].